Transcription factor: ZSCAN18 (zinc finger and SCAN domain containing 18)
Species: Homo sapiens
Database: ChEA3 tissue library, all tissues
Content: genes co-expressed with the factor in samples of this tissue

Co-expressed genes (300):
DTX3, SLC22A17, CNIH2, NACAD, GDI1, MAP6, SEPTIN3, CTXN1, APLP1, CLIP3, MAPK8IP1, STMN3, APBB1, APC2, CADM4, PALM, REEP2, CALY, CELF3, ADGRL1, KCNQ2, MEX3A, FAM131B, SYT11, KIF1A,
BRSK1, MAPK8IP2, ATCAY, NDRG4, EVI5L, NRXN2, MAPT, JPH4, TMEM59L, CELF5, NYAP1, FAM171A2, ELAVL3, MAPRE3, UCHL1, PRRT2, RAB6B, B3GAT1, SV2A, PRR36, CASTOR3P, GTF2IP1, APBA2, ARHGAP33, GNAO1,
CACNG7, SYP, PNMA8A, RAB3A, DDAH2, GPC2, KNDC1, BAIAP3, ZNF428, LMTK3, KIF5C, SHISA7, BRSK2, NCAM1, NISCH, NFASC, SRCIN1, SLC8A2, CNTFR, RGMA, JPH3, PDZD4, EPB41L1, SRGAP3, LRRC4B,
KLC1, PCSK1N, GPM6A, SYN1, RUNDC3A, CEND1, PTPN5, MAST1, SCAMP5, DENND6B, RIMS3, NMNAT2, CTNND2, SLIT1, VSTM2L, ATP1A3, SBK1, SULT4A1, BMERB1, B4GAT1, ADGRB2, PIANP, DPYSL5, NLGN2, RP5-1187M17.10,
TPPP, DPYSL4, LRRIQ1, APBA1, DLG4, ENO2, GPR162, RPS15AP38, VAMP2, ANO8, DNM1, CADM3, STXBP1, MVK, GRIK5, DPYSL3, ATP1B2, BSN, GDF1, FXYD6, CA11, PSD, KIF3C, STX1B, CCDC40,
SOBP, ARNT2, SEZ6L2, GABBR1, KIF5A, DNAJB2, ASPNAT, GPSM1, SCN3B, RTL8C, ELFN1, STMN4, TAFA5, POU3F3, BAALC, OLFM1, SHC2, FAM219A, DNALI1, ISLR2, CAMKV, CERS1, DDR1, RAB11B, PNMA8B,
HPCAL4, PSD2, MAP2, NGRN, TAGLN3, DIRAS1, TUBB2B, DLGAP4, MAP1A, ZNF853, CRIP2, SSBP3, EFS, NDN, LHX2, MCF2L, AC005086.2, MAGED4B, SPTBN4, SYNGR1, TEKT2, TMEM130, AC007365.4, LINGO1, B4GALNT4,
CLSTN3, SGSM2, MAP1B, CAMK2B, TCAF1, IFT27, DALRD3, ODAD4, ADGRG1, GNAZ, SMARCD3, MEGF8, INA, GPRC5B, KIF3A, TMEM8B, KCNC1, KCNJ9, PLPPR3, ARHGEF4, P4HTM, RP11-283C24.2, RUFY3, SOX2, ARVCF,
CSPG5, THRA, FAIM2, CFAP126, PTOV1, TTYH1, TUBB2A, SYT1, ENHO, MYT1, SAMD14, SEPTIN5, DCLK1, TTBK1, SLC25A29, ARHGEF9, DUSP8, NCDN, SLC17A7, PCBP4, NICOL1, TMEM151A, FBXL16, MATCAP1, NDFIP1,
NSG2, CDK5R2, GNG3, SYNGR3, GALNT17, CPLX1, RP3-403A15.5, GDAP1L1, PTPRN2, KCNJ4, SCD5, SNAP91, GNAS, CIRBP, PODXL2, NRN1, TUBA1A, TSPAN11, SYNGAP1, SRRM3, NAT14, SNN, IGSF21, PPP2R5B, NAPB,
FEZ1, DNER, LRIG1, LYNX1, C14orf132, ZIC1, MLLT1, MTURN, NPTXR, KIF1B, FAM171A1, STMN2, TMEM35A, DOC2B, TTC9B, ADAMTS13, PKD1, TCEAL2, PHYHIP, RPL17P25, PAK3, BEND5, CAMK2N2, MGAT3, PACSIN1,
KCNH3, BASP1, SNCB, DOCK3, FIMP1, LY6H, LHX5, SCN2B, SYT5, SLC12A5, RALGDS, CPLX2, OBSL1, DIRAS2, NDRG2, MAPK8IP3, TMEM151B, GRIN1, LGI3, CAMK2N1, PGM5P2, SNPH, C2CD4C, ADAM11, ROGDI
